298 min post first-cleavage Ce
Caenorhabditis elegans, WormBase development annotations

The time period encompassing the 298th minute post first cleavage at 20 Centigrade with respect to Sulston's lineage tree.

Identifier: WBls:0000409
Parent terms: is a occurrent; is a C. elegans life stage occurring during enclosing embryo; part of enclosing embryo Ce

Genes expressed at this stage: WBPaper00040986 (72):
alr-1, ama-1, attf-4, B0310.2, C25D7.10, C50F7.5, cdc-5L, ceh-16, ceh-21, ceh-32, ceh-36, ceh-41, ceh-43, cep-1, cnd-1, dhhc-10, die-1, dpy-31, dsl-1, eef-1A.1, egl-27, egl-5, elt-1, elt-6, eor-1,
F16B12.6, F21D5.9, fkh-4, gadr-1, ges-1, glp-1, lin-11, lin-26, lin-32, lin-39, lsy-27, mab-5, madf-10, mir-57, mnm-2, moe-3, myrf-2, nfyb-1, nhr-171, nhr-23, nhr-25, nhr-49, nhr-68, nhr-69, pal-1,
pbrm-1, pgp-3, pha-4, pros-1, R144.3, rad-54.L2, rbm-26, saeg-2, sdz-28, sma-9, sup-37, swsn-7, T22C8.3, tbx-11, tbx-8, tbx-9, tlp-1, tps-2, ttx-3, unc-130, vab-7, zip-8
